Relations of Homo sapiens PHGDH in MSigDB transcription factor motif sets, through Pathway Commons

PHGDH has its expression controlled by MAZ; PAX2.